Organism: Rattus norvegicus
Source: Gene Ontology annotations
Aspect: biological process
Evidence codes: ISO sequence orthology

Genes annotated directly (1):
- Senp2 (SUMO specific peptidase 2): acts upstream of or within, ISO

Further genes annotated to more specific terms (3):
E2f8, E2f7, Fbxo5

GO term: regulation of DNA endoreduplication
Any process that modulates the frequency, rate or extent of DNA endoreduplication.
Identifier: GO:0032875
Synonyms: regulation of DNA endoreplication; regulation of DNA re-duplication
Parent terms: is a regulation of cell cycle process; is a regulation of DNA-templated DNA replication
Regulates: regulates DNA endoreduplication
Child terms with annotated genes: negative regulation of DNA endoreduplication (1); positive regulation of DNA endoreduplication (2)
